Organism: Schizosaccharomyces pombe
Source: Gene Ontology annotations
Aspect: biological process
Evidence codes: IEA electronic annotation; ISO sequence orthology

Genes annotated directly (3):
- SPOM_SPCC1672.11C (P-type ATPase P5 type): involved in, IEA
- cta5 (Ca(2+)/Mn(2+)-transporting P-type ATPase P5 type Cta5): involved in, IEA
- SPOM_SPBC1271.10C (transporter): involved in, ISO

Further genes annotated to more specific terms (4):
- SPOM_SPAC869.03C (urea transporter)
- SPOM_SPBC409.08 (spermine family transporter)
- SPOM_SPBC23G7.13C (urea transporter)
- SPOM_SPBPB8B6.02C (urea transporter)

GO term: polyamine transmembrane transport
The process in which a polyamine macromolecule is transported across a membrane.
Identifier: GO:1902047
Parent terms: is a polyamine transport; is a transmembrane transport
Child terms with annotated genes: spermine transmembrane transport (1); spermidine transmembrane transport (3)
